Organism: Homo sapiens
Source: ChEA3 tissue library, ovary
Content: genes co-expressed with the factor in samples of this tissue

Co-expressed genes (300):
RP11-64K7.1, EFNA1, NPM1P34, ACTBP2, ACTG1P21, ACTBP11, ZFAND2A, TECR, MYL12BP3, IL1RN, AC139143.2, GAPDHP63, LDHBP3, PSME2P2, RP11-447H19.1, IL17C, HMGN2P4, TECRP2, NPM1P36, H3-5, GPR87, VGLL1, POLR2J3, TMEM208, SLC25A5P2,
GAPDHP25, RPL15P1, RP11-288G3.3, GDPD3, PSME2, RP11-159H3.1, GJB5, GAPDHP51, UPK3BL1, AC004951.5, IQCK, ADGRF4, S100A11, RPS15AP25, CCT5P2, CALB1, ACTBP9, B3GNT7, NPM1P18, DUSP10, AGR3, RND3, ALDOAP2, PMAIP1, MAP3K8,
IL36G, BX255923.2, PSMB5, RPSAP28, DNAJB1, SLC25A5P4, GAPDHP73, C6orf52, RBM4, PKMP4, DAMA-236L13.20, NDUFV2P1, CTSV, XXBAC-BPG248L24.12, RP1-232L24.4, NGDN, MRPL36, ALDOA, DGUOK, MPZL3, RPP21, RP11-288E14.2, ATP6V1G1, RPL5P15, ZSCAN12P1,
COQ10B, CTC-448F2.3, RP11-307I14.2, CFL1P4, RPS4Y2, ATP5F1BP1, RPL3P11, FABP3, RP11-30K9.7, CTB-167G5.3, OCIAD2, DAD1, RP11-104D3.2, RPSAP31, CXCL1, BCL10, MGST2, RP11-44N17.1, IL36RN, PRPF38A, RPS26P2, RP11-255I10.1, PPIAP28, GPN1, TMEM265,
NAA20, KLF10, ING3, RP1-146I3.1, GJB4, GAPDHP64, RP11-221H10.2, SERPINB5, RP3-334F4.2, RPSAP11, RAMAC, RPL7P33, BCAP31, KRTAP4-12, RP1-95L4.4, GAPDHP37, RBM8A, AC093107.7, ATP6V1F, CD69, ACTBP1, LNX1, RPL31P11, KRTAP4-11, DNAJA1P3,
CCL20, DNAJA1, DPAGT1, CLCF1, NDUFC1, PMS2P1, GAPDHP72, EEF1E1, NAMPTP1, RBX1, NPM1P42, AC093166.1, DNAJB6, LSM6, COX14, RAP2B, RP11-33A14.3, VAMP8, RP11-229M1.2, RP11-100N21.1, RPL7P27, ZNF165, RP3-406A7.3, ACTG1P19, SLC25A5,
RP11-329A14.2, LCMT1, RBMXP1, SAT1, UBA52P3, CYSTM1, S100A11P1, SLC25A5P1, TPI1P4, RP11-886H22.1, NFKBIA, OSER1, RP11-388B24.4, AC006483.5, RPL7P51, HSPD1P8, RP11-500M8.7, AC006445.6, LAPTM4A, ELF3, MAPK1IP1L, RP11-274E7.2, NR4A2, DNAJB1P1, RP11-18O11.2,
GAPDHP65, RP11-815N9.2, RP11-451M19.2, MRPL22, RP11-429H5.1, RPLP0P11, PSME1, AC068137.13, ELOBP1, AP000797.1, AC009414.1, H3-3B, COPS6, NBDY, EEF1A1P17, DYNLT1, SLC39A2, SEC13, FAM32A, SRP19, RPL7AP38, NPM1P22, GAPDHP44, BIK, AC104306.1,
MT1X, SNRPEP2, RPL5P25, RP11-371E8.2, LIPK, OSCP1, RP11-215P8.1, TPI1, NOP16, SRP14, GAPDHP29, KRTAP4-6, GNG5, PIN4, DHRS9, TRIM16, RP4-570O12.2, NSMCE2, RP11-515E23.1, RP11-73B8.1, BZW1P1, RP11-361A23.3, TRIB1, NKX3-1, RPL3P2,
UQCR10, HSPE1-MOB4, NDUFA6, SEM1, UPK1B, GAPDHP69, RPL10P14, RPL15P21, MYL6P2, PSENEN, RPL5P35, EEF1A1P38, TZMP1, ZBTB43, EEF1A1P8, UBE2NL, RNASEH1, IMMP2L, TMPRSS4, MYC, RPL5P3, C1GALT1C1, BRIX1, CDC42P6, RP11-1035H13.3,
DPY30, RP11-49K24.6, CDK2AP2, PLAAT2, TRIM29, RP11-288G3.4, SKP1, RAB5A, ATP5MGP3, RANP5, RPL36AP40, LACTB2, SMIM22, ATP5MC2P1, CTD-2063L20.1, RP11-395L14.17, CTC-454I21.3, CXCL8, ABRACL, CXorf58, RP11-488L18.1, CDR2L, USP2, RP11-254A17.1, STYXL1,
RPL34P23, MTPAP, EMC3, RP11-115A15.2, RP11-544M22.13, CLDN7, CXCL3, C2orf68, AC073465.3, OST4, ACTBL2, ETFRF1, TMEM179B, SAP18, HMGB1P4, PDYN, PIGT, CTD-2347I17.1, NUDT15, NUDT19, BROX, ACTG1P14, RFPL3, RP11-481K9.4, TMEM60

Transcription factor: OVOL1 (ovo like transcriptional repressor 1)
